Organism: Homo sapiens
Source: ChEA3 tissue library, breast
Content: genes co-expressed with the factor in samples of this tissue

Co-expressed genes (300):
CDC20, DDB2, MCU, SMIM13, TRIM16, TRIAP1, PPP4R1, MYOF, GLRX3, BUB1, PSMA1, FDXR, NCAPH, TYMS, PPIL1, KIFC1, TFDP1, KIF20A, KIF2C, SSRP1, GMNN, SLC35F2, KDM1A, YWHAQ, CEP55,
PGM2, TPX2, BTBD10, XRCC6, PCNA, CENPA, CCT4, RRAS2, PPIH, FOXQ1, AJUBA, CCT6A, MELK, KIF23, CCT7, PRMT5, HMGN4, LSM2, RAD54L, RIPK4, ASF1B, ANXA8, BUB1B, AURKB, NDC80,
RPS5, NCAPG, TTK, CDCA5, PTTG1, SNX7, TUBA1C, CDCA8, ANLN, SACK1D, E2F7, COPB1, BAX, TUBB, KIF4A, CCNB3, ALPP, METAP1, CCT5, CCNA2, CKAP5, ADORA2B, BORA, TCF19, DNMT1,
EEF1E1, PARP2, MCMBP, LRRC42, COX10, STEAP3, PSMD2, HASPIN, FH, ARHGAP11A, DLGAP5, SRPK1, USB1, OIP5, CDCA7L, NUP153, CT83, EIPR1, PKM, EIF3I, CCNB1, FKBPL, CSTF2, RNF26, TIMM23,
CTPS1, LMNB2, NCAPD2, IMMT, SAE1, RRM2B, CENPO, PFN1, API5, DEK, SDHD, DNAJC9, FANCE, ARCN1, EIF5A, SF3A3, GART, CSAG1, SPIN4, RRM2, ICMT, FEN1, CDC45, STIL, DEPDC1B,
PPP2R5D, EBNA1BP2, PSMG2, AIMP2, CKS1B, MED27, CCNB2, MAPRE1, GCSHP5, RUMY3, NUDT15, C1QBP, CHAC2, NUSAP1, PSMB6, ERCC6L, SNRPC, PSMC3, MDH1, ABCE1, RRM1, CKAP2L, HMGA1, PSMA2, TARS1,
GOT2, TMEM14C, KEAP1, ZDHHC20P4, CDK1, RUMY2, PITRM1, MSL3B, THOC3, PGAM1, DEPDC1, DLAT, DONSON, ARL14, NDC1, HSPD1, CCT8, HNRNPA1P33, TOMM34, MTA2, KLHL5, BFSP1, KNSTRN, SLC25A1P5, BCL2L12,
GPRC5A, TK1, NAA11, PLK4, METTL4, MAPK14, NUDCD1, CENPN, CPOX, PDCD2L, NSUN2, STIP1, EEF1A1, EIF4A1, MED20, CCNE1, NPM3, HMBS, MRPL37, GPN1, PRDX3, ZBED8, AHCY, MCM3, LRRC20,
TVP23C-CDRT4, MAGEA12, HDAC3, MAGEA2, WDR77, KIF18A, RP11-611O2.3, COQ2, PPM1G, CIP2A, DUXAP8, PADI1, GEMIN8P4, CSE1L, TEAD1, RNASEH1P1, CLIC1, HJURP, RAN, IGSF23, PARS2, MKI67, GAPDH, DDX47, BYSL,
FANCG, ADK, SKA3, MRPL4, LANCL2, IPO5, MAT2B, DPP3, CLP1, FOXM1, FARSA, CCDC51, CDCA3, EIF3M, RPS10, CDC25A, KTI12, DCUN1D5, MTFR2, TTC27, VDAC2, KARS1, MRPL39, CASP14, FBXW10B,
BMS1, HADHB, UQCRFS1, ASAP2, BUB3, POC1A, RRP36, BABAM1, PLK1, CTNNAL1, LDHA, CKAP2, DIAPH3, YBX1, HDAC1, WDCP, SDHB, FASTKD3, LDHB, SLC25A3, RAD51AP1, MAD2L1, AATF, RFWD3, RFC4,
UBE2M, PSPHP1, MAGEA6, AL022067.1, YRDC, PSMB7, UBASH3B, CKS2, TIGD2, TWSG1, PPA1, CNOT1, COTL1, RP11-408P14.1, ALKBH8, NPM1, ATP5F1C, USP14, PFDN1, FLII, COMMD8, PRIM2, SLC71A2, POLR2C, PPP5C

Transcription factor: ZNF488 (zinc finger protein 488)
